response to interleukin-4
Gallus gallus, Gene Ontology annotations

Any process that results in a change in state or activity of a cell or an organism (in terms of movement, secretion, enzyme production, gene expression, etc.) as a result of an interleukin-4 stimulus.

Identifier: GO:0070670
Synonyms: response to IL-4
Parent terms: is a response to cytokine
Child terms with annotated genes: cellular response to interleukin-4 (9)
Aspect: biological process
Evidence codes: IEA electronic annotation

Genes annotated directly (1):
- JAK3 (Janus kinase 3): involved in, IEA

Further genes annotated to more specific terms (8):
- DCSTAMP (dendrocyte expressed seven transmembrane protein)
- GATA3 (GATA binding protein 3)
- IL4R (interleukin 4 receptor)
- JAK1 (Janus kinase 1)
- RUFY4 (RUN and FYVE domain containing 4)
- SHPK (sedoheptulokinase)
- STAT6 (signal transducer and activator of transcription 6)
- TCF7 (transcription factor 7)
